Organism: Caenorhabditis elegans
Source: WormEnrichr library Coexpression Predicted GO Biological Process 2018
Set type: genes predicted for the term from their co-expression with genes already linked to it

Genes (200):
abi-1, acly-2, aka-1, algn-8, ani-1, ani-2, apx-1, atx-3, C01F1.6, cdc-25.1, cdc-48.1, cdc-48.2, cdk-2, cdt-2, cec-10, ced-3, cept-2, cgh-1, chc-1, chin-1, chl-1, clk-2, cpar-1, cpb-1, cpb-3,
cpg-1, cpg-2, csr-1, cul-3, cye-1, cyld-1, cyp-31A2, cyp-31A3, dab-1, daf-18, dagl-2, daz-1, dna-2, dog-1, dro-1, ect-2, efa-6, egg-4, egg-5, eif-2A, elli-1, exo-3, F25G6.9, F26F2.7, F44E7.4,
fsn-1, gex-3, gfat-1, gfat-2, gla-3, gld-1, gld-2, gld-3, gld-4, glh-2, glp-1, gon-14, gpd-1, gpd-4, hcp-1, him-6, hmg-12, hmp-2, hop-1, hpo-9, hrde-1, hrpk-1, hxk-1, icp-1, ife-3,
ifet-1, ima-1, ima-2, imb-3, ints-2, inx-22, K12D12.5, kars-1, kca-1, kin-4, klp-19, lat-1, let-711, let-99, lin-36, lin-41, lin-45, M04F3.5, marc-3, meg-1, meg-2, mel-28, mes-1, mex-1, mex-5,
mex-6, mre-11, mrp-4, mrp-7, msh-6, mut-7, natc-1, nfx-1, nhl-2, nmy-2, nos-1, nos-3, npp-14, npp-3, npp-7, npp-9, ntl-2.2, num-1, oma-2, orc-1, par-3, par-4, pgap-1, plk-1, plk-2,
pold-1, prg-1, psme-4, ptr-2, puf-3, puf-5, puf-6, puf-8, pup-2, pygl-1, rcor-1, rde-3, rga-3, rga-4, rme-2, rml-1, rnp-8, rpn-1, rpn-2, rpn-5, rpt-1, rsa-2, rtel-1, samp-1, sdha-2,
sel-11, sel-5, sep-1, set-9, slfl-5, snpc-1.2, spd-1, spe-39, spn-4, sqv-1, sqv-2, sqv-5, sqv-7, srdf-3, such-1, sun-1, sup-17, szy-4, T05H10.1, T09F3.2, T12C9.7, taf-6.2, tbc-2, tbc-20, tbcd-1,
tdc-1, tdpt-1, tpxl-1, uba-1, uba-2, ufd-3, unc-71, usip-1, vacl-14, vbh-1, vha-7, vps-35, wago-4, wdr-20, wee-1.3, wip-1, wrn-1, xpc-1, xpf-1, Y57A10A.31, zif-1, zipt-7.1, zwl-1, zyg-11, zyg-9

Set: negative regulation of translation (GO:0017148)
